Pathway: S-adenosyl-L-methionine biosynthesis
Species: Mus musculus
Database: MouseCyc, ConsensusPathDB

Genes (4):
- ENSMUSG00000104463
- Mat1a (methionine adenosyltransferase 1A)
- Mat2a (methionine adenosyltransferase 2A)
- Mat2b (methionine adenosyltransferase 2 non-catalytic beta subunit methionine)
